Organism: Drosophila melanogaster
Source: TFLink, small-scale evidence

Targets (1):
- tim (timeless): chromatin immunoprecipitation assay,experimental interaction detection [GTRD,REDfly]; PMID 9616122, 20965965, 27924024

Transcription factor: Clk (Clock)
